Organism: Homo sapiens
Source: miEAA, miRTarBase mature

microRNAs (1):
- hsa-miR-335-5p

microRNA set: ALDH8A1
